microRNA set: SH3GL1
Species: Homo sapiens
Database: miEAA, miRTarBase mature

microRNAs (37):
- hsa-miR-30c-5p
- hsa-miR-320a-3p
- hsa-miR-4745-5p
- hsa-miR-550b-2-5p
- hsa-miR-122-5p
- hsa-miR-4725-3p
- hsa-miR-759
- hsa-miR-30e-5p
- hsa-miR-877-5p
- hsa-miR-642b-3p
- hsa-miR-3202
- hsa-miR-2110
- hsa-miR-491-5p
- hsa-miR-744-5p
- hsa-miR-4747-5p
- hsa-miR-4271
- hsa-miR-320b
- hsa-miR-193b-3p
- hsa-miR-642a-3p
- hsa-miR-30a-5p
- hsa-miR-485-5p
- hsa-miR-504-3p
- hsa-miR-6884-5p
- hsa-miR-6514-5p
- hsa-miR-1227-3p
- hsa-miR-885-3p
- hsa-miR-30d-5p
- hsa-miR-1236-5p
- hsa-miR-5586-3p
- hsa-miR-5196-5p
- hsa-miR-4481
- hsa-miR-6789-3p
- hsa-miR-296-3p
- hsa-miR-218-5p
- hsa-miR-6780b-5p
- hsa-miR-1296-3p
- hsa-miR-30b-5p
